Organism: Mus musculus
Source: Alliance of Genome Resources curated wild-type expression
Aspect: anatomical structure

Genes expressed here (15):
- Cnr1 (cannabinoid receptor 1): (TS24, immunohistochemistry) PMID:18973587
- Zbtb20 (zinc finger and BTB domain containing 20): (TS28, immunohistochemistry) PMID:11744704
- Opalin (oligodendrocytic myelin paranodal and inner loop protein): (TS28, RNA in situ) PMID:18490449
- Cntn5 (contactin 5): (TS28, immunohistochemistry) PMID:28346043
- Trmt1l (tRNA methyltransferase 1 like): (TS28, knock-in reporter) PMID:17198746
- Mbp (myelin basic protein): (TS28, immunohistochemistry) PMID:15813925
- Cnp (2',3'-cyclic nucleotide 3' phosphodiesterase): (TS28, immunohistochemistry) PMID:11744704
- Nefm (neurofilament, medium polypeptide): (TS27, immunohistochemistry) PMID:16691566; (TS26, immunohistochemistry) PMID:15649943
- Tbr1 (T-box brain transcription factor 1): (TS27, immunohistochemistry) PMID:33484574
- Gfap (glial fibrillary acidic protein): (TS28, immunohistochemistry) PMID:11744704
- Bcl11b (B cell leukemia/lymphoma 11B): (TS27, immunohistochemistry) PMID:33484574
- Aplp1 (amyloid beta precursor like protein 1): (TS28, RNA in situ) PMID:10460257
- Dpysl2 (dihydropyrimidinase-like 2): (TS28, immunohistochemistry) PMID:9555025
- Ntrk3 (neurotrophic tyrosine kinase, receptor, type 3): (TS28, RNA in situ) PMID:8223273
- Eva1c (eva-1 homolog C): (TS22, immunohistochemistry) PMID:24040182

Structure: fornix
Identifier: EMAPA:35352
Parent terms: part of cerebral hemisphere white matter
